# negative regulation of oxidative phosphorylation uncoupler activity (GO:2000276)

Organism: Homo sapiens
Source: miEAA, GO Annotations indirect mature

microRNAs (82):
- hsa-miR-33b-5p
- hsa-miR-4438
- hsa-miR-128-3p
- hsa-miR-625-5p
- hsa-miR-4476
- hsa-miR-16-1-3p
- hsa-miR-2115-3p
- hsa-miR-186-5p
- hsa-miR-766-5p
- hsa-miR-16-5p
- hsa-miR-3678-3p
- hsa-miR-98-3p
- hsa-miR-4795-3p
- hsa-miR-548c-3p
- hsa-miR-7-5p
- hsa-miR-338-5p
- hsa-miR-4316
- hsa-miR-124-3p
- hsa-miR-300
- hsa-miR-1-3p
- hsa-miR-6743-3p
- hsa-miR-329-3p
- hsa-miR-513a-5p
- hsa-miR-16-2-3p
- hsa-miR-1294
- hsa-miR-4733-5p
- hsa-miR-615-3p
- hsa-miR-5007-5p
- hsa-miR-466
- hsa-miR-206
- hsa-miR-27a-3p
- hsa-miR-193a-3p
- hsa-miR-539-5p
- hsa-miR-7-1-3p
- hsa-miR-214-3p
- hsa-miR-216a-3p
- hsa-miR-151a-3p
- hsa-miR-1185-5p
- hsa-miR-3941
- hsa-miR-27b-3p
- hsa-miR-3156-5p
- hsa-miR-6787-3p
- hsa-miR-210-3p
- hsa-miR-543
- hsa-miR-3065-5p
- hsa-miR-195-3p
- hsa-miR-106b-5p
- hsa-miR-4672
- hsa-miR-32-3p
- hsa-miR-5003-5p
- hsa-miR-33a-5p
- hsa-miR-4781-5p
- hsa-miR-32-5p
- hsa-miR-8485
- hsa-miR-3605-5p
- hsa-miR-126-5p
- hsa-miR-361-5p
- hsa-miR-320a-3p
- hsa-miR-6876-5p
- hsa-miR-381-3p
- hsa-miR-3679-5p
- hsa-miR-21-5p
- hsa-miR-7-2-3p
- hsa-miR-2392
- hsa-miR-665
- hsa-miR-129-5p
- hsa-miR-580-3p
- hsa-miR-4695-3p
- hsa-miR-603
- hsa-miR-193b-3p
- hsa-miR-1193
- hsa-miR-15a-3p
- hsa-miR-4257
- hsa-miR-6793-3p
- hsa-miR-362-3p
- hsa-miR-33b-3p
- hsa-miR-2467-3p
- hsa-miR-181a-5p
- hsa-miR-4678
- hsa-miR-497-5p
- hsa-miR-3681-3p
- hsa-miR-4477a
